Cell type: Thyrotropes, Pituitary glands
Species: Mus musculus
Database: singleCellBase
Papers: Single-Cell RNA Sequencing Reveals Novel Markers of Male Pituitary Stem Cells and Hormone-Producing Cell Types | PROP1-Dependent Retinoic Acid Signaling Regulates Developmental Pituitary Morphogenesis and Hormone Expression
Tissue: Pituitary glands

Markers, PMID 30335147 (1):
Tshb

Markers, PMID 31913463 (3):
- Pou1f1 (POU domain, class 1, transcription factor 1)
- Cga (glycoprotein hormones, alpha subunit)
- Gata2 (GATA binding protein 2)
